# CPS1

Organism: Homo sapiens
Source: miEAA, miRTarBase mature

microRNAs (56):
hsa-miR-101-3p, hsa-miR-106a-5p, hsa-miR-106b-5p, hsa-miR-1200, hsa-miR-1255a, hsa-miR-1255b-5p, hsa-miR-1273h-3p, hsa-miR-1303, hsa-miR-142-3p, hsa-miR-144-3p, hsa-miR-146b-3p, hsa-miR-16-1-3p, hsa-miR-17-5p, hsa-miR-18a-3p, hsa-miR-1913, hsa-miR-200a-5p, hsa-miR-200b-5p, hsa-miR-20a-5p, hsa-miR-20b-5p, hsa-miR-216a-5p, hsa-miR-224-3p, hsa-miR-302a-5p, hsa-miR-3121-3p, hsa-miR-3173-5p, hsa-miR-324-3p,
hsa-miR-3609, hsa-miR-3678-3p, hsa-miR-4255, hsa-miR-4324, hsa-miR-4682, hsa-miR-4694-3p, hsa-miR-4709-3p, hsa-miR-4727-5p, hsa-miR-4778-5p, hsa-miR-4796-3p, hsa-miR-496, hsa-miR-5001-3p, hsa-miR-519d-3p, hsa-miR-522-3p, hsa-miR-526b-3p, hsa-miR-544b, hsa-miR-548ah-5p, hsa-miR-548av-5p, hsa-miR-548c-3p, hsa-miR-548k, hsa-miR-548l, hsa-miR-630, hsa-miR-6516-5p, hsa-miR-6738-3p, hsa-miR-6744-5p,
hsa-miR-6799-3p, hsa-miR-7154-5p, hsa-miR-7976, hsa-miR-8054, hsa-miR-8060, hsa-miR-93-5p
